Disease: inverted papilloma
Species: Caenorhabditis elegans
Database: Alliance of Genome Resources disease annotations
Description: A mucosal tumor of the urinary bladder or nasal cavity in which proliferating epithelium is invaginated beneath the surface and is more smoothly rounded than in other papillomas. (Stedman, 25th ed)
Identifier: DOID:3179
Synonyms: Inverted Papillomas; squamous cell inverted papilloma
Parent terms: is a papilloma
Evidence codes: IEA electronic annotation

Associated genes (4):
- ver-3 (Tyrosine-protein kinase receptor ver-3): marker via orthology, IEA based on KDR (Hsa)
- ver-4 (Tyrosine-protein kinase receptor ver-4): marker via orthology, IEA based on KDR (Hsa)
- ver-1 (Protein ver-1): marker via orthology, IEA based on KDR (Hsa)
- cki-2 (Cyclin-dependent kinase inhibitor domain-containing protein): marker via orthology, IEA based on CDKN1A (Hsa)
